# SNU-1

Organism: Homo sapiens
Source: Enrichr library DepMap CRISPR GeneDependency CellLines 2023
Set type: genes whose CRISPR knockout reduces the fitness of a cancer cell line
Resource: https://depmap.org/

Genes (612):
WDR26, KIFBP, RHOF, NDUFB1, NAMPT, SAFB, LLPH, H2AC21, MDM4, GATAD2A, EARS2, TSEN34, NOSIP, IPO4, ARID4B, ZEB1, FCGR1A, ADRM1, KRTAP10-9, EPOP, RPL35A, RPUSD4, TSPAN31, GADD45GIP1, MRPL48,
RBM33, CA5A, BAP1, NONO, GRAP, MRPS28, QRSL1, OR2B2, CPD, PCYT2, PTMS, KCTD10, KRTAP5-3, ZFAND5, OTUD5, RPS10, WSB2, NDUFA8, TMEM201, CTAGE9, NDUFA2, H2AC8, COG4, KIF14, PRPF39,
LDLR, ZBTB39, BRAT1, SUMO2, CNPY2, POTEH, OR2T5, KRTAP4-3, SNRPD3, SPRR1B, SLC2A1, MTERF3, SDHAF2, CHD1, PNISR, PDCD5, TEDC2, USP17L10, COX4I1, DNAJB6, OR4C46, FPGS, PRR12, METTL17, MRPL54,
GCSH, TMSB10, YTHDF2, CEP85, NDUFS2, CHTF8, CEP295, YPEL1, HBS1L, CFDP1, MRPS17, H2AC25, RSPH9, HYLS1, MAEA, POLG, COX11, PPP1R35, ELOA, COX6C, SLC4A7, MUC20, MTIF2, DDX28, SLC29A2,
MRPL50, NDUFA6, NDUFA10, COXFA4, MRPS35, RHBDF1, MIIP, GPAT2, VPS16, CPOX, YWHAZ, KRT8, ARMC5, UBE3D, EIF3L, NDUFS7, RPS2, FRG2C, MRPL58, RBM18, VEZF1, LARS2, GLRX5, MTHFD1, CCDC12,
KRAS, INTS4, HMGN1, CIP2A, INTS15, EIF5AL1, MBTD1, FBLIM1, STARD7, RNF123, UQCR11, MED15, OR4K1, ISCA1, TIMM50, LGALS9, GFM1, FAM50A, ATP5PF, MRPS6, GPI, MGAT2, SH3BP5L, CEP55, KIF18B,
MRPS7, LCE1F, GLMN, NDUFA9, PI4KB, ACAD9, MAP3K2, UBIAD1, THAP5, ZNF479, KMT5B, TM2D1, NKAPD1, MCMBP, C9orf78, RNF40, INTS14, TRIM61, COASY, COQ10B, PRAMEF18, POLR1G, MRPS27, NUP188, NUP35,
DNAJC13, MRPL19, DDI2, CHKA, KRTAP5-1, CXXC1, KRABD5, NSMCE4A, LSM12, ATP1B3, MRPL20, RNF31, EDC4, KPNA2, EEF1A1, MDM2, KRTAP21-1, ARHGAP11A, UBA6, CSH2, MED7, CIMAP3, TRMT10C, SLC25A51, H3C1,
MRPS18B, H3-4, TIMM17A, EHMT2, COX6B1, COA6, YEATS2, ZNF217, ZMIZ1, MYG1, MRPS25, GOLGA6B, POT1, CLK2, RPL15, WDR48, CXCL2, BRD7, NAA38, OR2T2, PIGH, RAB10, IPPK, LCE1B, SIGLEC11,
KDM1A, LPCAT3, DIP2B, COA7, ZWILCH, ATP23, UAP1, NUDT16L1, TEDC1, EMC4, RANBP3, KRT33A, PLEKHN1, SERF2, ZNF622, KLHL11, UQCR10, LIAS, QRICH1, TUBE1, BARD1, FAR2, CENPF, EP300, SPOP,
CCNC, GART, NDUFB11, SRRM2, DCP2, SLC25A38, MALL, MRPL47, TWNK, DUSP4, PAK2, NCDN, IRS1, CHCHD5, YJEFN3, SOX9, NPM1, C16orf86, TADA2A, TRAF2, PPP6C, TIGD3, MARCHF6, PTBP1, USP18,
TUBD1, CORO6, CDS2, LDB1, ISYNA1, DIDO1, WDR59, NDUFC1, SLC7A1, AGAP9, IL9R, ZNF658, SLC16A1, ZBTB2, MRPL24, PNKP, STEEP1, AARS2, TRNAU1AP, NDUFAF4, GATB, UBE2O, THOC6, TRERF1, NDUFB8,
WDR70, DDA1, CWC25, PDSS1, DNLZ, MRPS9, PRKAG1, RCOR1, GOLGA6D, AIFM1, SDHA, UBR5, UBE2H, DDX31, ARL10, MRPL14, PITPNM1, SCAF1, DUXA, PSME3, NME2, SMG1, AGAP2, WRN, HARS2,
FARS2, HIGD2A, ZFP69, PRUNE1, ACOT12, RPP25L, NFRKB, KNTC1, TMCO6, RIPK3, TYRO3, FANCM, C17orf58, BCS1L, MT2A, PGP, AP3B1, MED19, ALX3, CDC42SE1, MRPL18, ALDOC, RMI2, COX18, POLE3,
RPL22L1, TFG, LAMTOR4, CIDEB, MTG1, BTAF1, HK2, INTS10, IMMT, PHIP, NDUFAF3, CYC1, LENG1, BOD1L1, PDPR, CDIN1, RABIF, MTFMT, TAF13, ATIC, IGF1R, AP1G1, SHOC2, CAND1, MRPL17,
NSUN4, NDUFS3, JMJD6, SINHCAF, ESCO2, PIK3R4, NFATC2IP, TRAF7, MRE11, PPCS, RPL6, RARS2, C1QBP, PRKAR1A, NDUFA3, EIF4ENIF1, RBSN, HSPA14, GOLGA8R, ARHGEF7, H2BC17, SLC3A2, COX15, GPX8, ZDHHC18,
UBAP2L, KDM8, RPL7L1, COA5, MAP2K5, MRPL23, CDCA3, NIPBL, SPATA31A7, TLCD1, PLEKHM1, UBE2V1, TTC14, ZNF511, MRPL12, BECN1, LTB4R2, MRPS15, PRDM10, LRRC37B, AASDHPPT, SPATA31A3, EMC1, ARFGEF2, MRPL46,
GOSR1, SCG5, PGM3, PDGFRA, CCP110, LRRC37A2, YAP1, CCDC137, RTN3, POGZ, ZMYM2, NDUFA5, KCNJ9, MICOS10, TM2D2, SLC20A1, AMY2A, TFAP4, WDR83OS, PCNP, RTTN, UMPS, DLST, KRTAP9-6, LSM14A,
GGT1, TMX2, PAGR1, MZF1, PDCD6, MRPL28, AAAS, GGTLC1, PQBP1, DHODH, LTB4R, SCARF1, ICMT, SSBP1, TRIP13, MYBL2, TRUB2, PTP4A1, NDE1, PTCD1, PAXIP1, PPP6R3, DNAAF5, AKIRIN1, PPM1D,
SLC7A5, VPS54, DOCK7, ADSS2, SKIC2, VPS45, ZNF593, RPSA, ERAL1, IDH3A, CAD, TUBG2, GZMH, RRN3, AURKAIP1, ZNF706, BRAP, RCC1L, SLC25A26, TYW1B, PTTG1, MPV17L2, UQCRQ, NDUFB6, NDUFB4,
OR51I2, MRPS2, ZZZ3, TEFM, HNRNPH3, ALG10B, SPAG5, ZNF91, SUZ12, TUBB4B, NASP, RBM12, SNRPA, SLC25A5, NUTM2A, UQCRB, CMC1, NDUFS1, EIF4H, ZNF273, HIKESHI, RFK, DLD, MZT2A, TUFM,
ETNK1, RRAGA, MRPL9, ARHGEF5, DPY30, POM121, COX5B, RPL23A, OR7G2, SAP130, BRCA1, NMNAT1, SFTA2, BLTP2, WDR73, NDUFA13, MRPL15, YWHAG, WARS2, MAPK14, COIL, UROS, TSFM, NACA2, BSG,
TSSK4, WDR36, POC1A, DARS2, NAA35, AP3D1, MRM3, SLC38A2, RAB11A, PSPC1, CIT, MRPS31, SDHB, SAMD4B, PTDSS1, PFAS, SPCS1, ACR, RANBP1, RPIA, LCE2C, FAF2, SKIC3, PRKRIP1, ZFR,
XRCC2, CDK10, NDUFV1, DAZAP1, PDE12, LTAP1, UBE2Z, FZR1, DNTTIP1, CITED2, LIN7C, MAPK7, H2BC3, OR1E2, RPL13A, OR8A1, RPL36A, TSC22D2, CHTOP, SLC31A1, UXS1, EXOC8, IMPDH2, MLX, HNRNPA1,
TAF6L, INHBE, HSD17B10, SSBP3, STAMBP, RPL21, DOLK, PCNX3, ZNF98, BRCA2, VCF2, PIGO
